Gene list: PMC9220854-jciinsight-7-153045-s290.xlsx-Lgr5 Stem cells-Basak2017 UP-in-quiescent-Lgr5 Pos
Species: Homo sapiens
Database: Enrichr library Rummagene signatures
Study: PMC9220854
Set type: gene sets mined from supplementary tables of open-access papers
Resource: https://rummagene.com/

Labelled up (484):
AAAS, AACS, ABCC10, ABCG5, ABCG8, ACADSB, ACAT2, ACE2, ACP2, ACSS1, ACTA1, ADIPOR2, ADORA1, AGPAT3, AGR2, AHCY, AJUBA, AK4, AK4P3, ALDH18A1, ALDOA, ALDOB, ANG, ANPEP, ANXA13,
ANXA4, AQP1, ARC, ARHGAP19, ARRDC3, ATF3, ATG9B, ATOSA, ATP1B1, AURKA, AVIL, B3GLCT, B3GNT7, BACE2, BACH1, BAIAP2L2, BANF1, BCL2L1, BCL2L11, BCL2L14, BCL6, BIRC5, BLNK, BTG2, BUB3,
C1QBP, CAD, CAMK2B, CAMK2N1, CAPN1, CARD11, CARMIL3, CASP1, CASZ1, CAT, CBX6, CCL20, CCL25, CCN1, CCNB1, CCNB2, CCND2, CD63, CD74, CDC25B, CDC42EP1, CDCA8, CDHR5, CDK1, CENPA,
CENPW, CIB2, CIDEA, CIRBP, CKB, CKS1B, CKS2, CLDN4, CLIC5, CMAS, CPLX2, CPM, CPOX, CREB3L3, CSF1, CSTF2T, CTH, CTPS1, CTRB1, CTRB2, CUL7, CX3CL1, CYP51A1, DAB1, DCLK1,
DCT, DDIT3, DDT, DDTL, DGAT1, DHCR7, DMBT1, DNASE1, DNPH1, DSP, DTX4, DUT, DYNLL1, E2F4, EDN1, EDN2, EEIG1, EFNA4, EGLN3, EGR1, EGR2, EGR4, EIF4EBP1, EIF5A, EIF5AL1,
ENTREP1, EPHX2, ERH, ERN2, ESPL1, ETV4, ETV5, ETV6, EXOC3L4, FABP2, FABP5, FABP5P3, FADS3, FAM117B, FAM162A, FAM171A1, FAM20B, FAM234A, FAM3D, FAM53B, FASN, FBL, FBLIM1, FBXO25, FDFT1,
FDPS, FFAR3, FGF1, FGFRL1, FKBP11, FNIP2, FOS, FOSB, FOSL2, FRYL, FTH1, FXYD3, FYB1, GAB1, GABBR1, GALE, GALNT12, GALNT6, GANC, GAPDH, GCAT, GCNT3, GEMIN6, GJB3, GLRX,
GLS, GLS2, GMDS, GOLM1, GOT2, GP1BB, GPR42, GPX1, GPX2, GSR, H1-10, H1-2, H2AX, H2AZ1, HBEGF, HDAC11, HERPUD1, HIF3A, HIGD1A, HIRIP3, HMGCR, HMGCS1, HMGCS2, HMX2, HNRNPD,
HPS4, HSPA1A, HSPD1, HSPE1, IFFO2, IFITM2, IFITM3, IGSF11, IL18, INCENP, INSIG1, IRF1, ISX, ITPR2, JUNB, KCNN4, KCNU1, KHK, KIF12, KLF10, KLK1, KPNA2, L1CAM, LAMB3, LBH,
LBR, LDHA, LDLR, LEAP2, LECT2, LEF1, LGR5, LMNB1, LONP1, LRP8, LRRC26, LRTOMT, LSM4, LSM7, LSS, LXN, LYAR, LYPD8, MAP3K2, MCF2L, MCM3, METRN, MFSD2A, MIF, MLXIPL,
MMAB, MNMIP1, MOCS2, MOV10, MRPS5, MRTO4, MS4A10, MS4A18, MSMO1, MTHFD1L, MTHFD2, MVD, MVK, MYB, NAP1L1, NARS1, NAV1, NCEH1, NDRG1, NHP2, NKD1, NLRP6, NME1, NME1-NME2, NME2,
NME2P1, NMRAL1, NOP10, NOP56, NOXA1, NPM1, NQO1, NR1D1, NR1H4, NR4A1, NSDHL, NUCLEOLIN, NUP188, NUP85, NUPR1, OAT, OXCT1, P4HA1, PABIR1, PAPLN, PARD6B, PCK2, PCSK9, PDE2A, PDGFA,
PDGFB, PDGFRB, PDIA2, PDIA5, PDIA6, PDK1, PDK2, PDLIM2, PER1, PFKL, PFKP, PGAM1, PGAM4, PGC, PGK1, PGM1, PGM2, PHB1, PHF5A, PHGDH, PHLDA2, PIK3IP1, PIK3R1, PIMREG, PIPOX,
PIR, PKN3, PLAC8, PLAGL2, PLIN2, PLK1, PLK2, PLP2, PNLIPRP1, PNRC1, POC1A, PPP1R14B, PPP1R1B, PRELID1, PRKCD, PRR15L, PSAT1, PSMB10, PSME3, PTHLH, PTPRD, RAN, RANBP1, RANGRF, RARA,
RASL11B, REG3G, RGCC, RNASE1, RNASE4, RNASEL, RNF167, RNF43, RORC, RPIA, RPL27, RPRML, RPS2, RRAGA, RSU1, RTN4RL1, S100A14, S100A6, S100G, SAE1, SCARF2, SCD, SEC61B, SELENOP, SELENOW,
SFTA2, SFXN3, SHISA5, SHMT1, SHMT2, SLC12A2, SLC16A3, SLC17A4, SLC1A4, SLC27A2, SLC29A1, SLC29A3, SLC2A1, SLC30A1, SLC34A2, SLC39A14, SLC5A1, SLC60A1, SNRPD2, SNRPF, SNRPG, SNRPGP15, SOAT1, SOCS2, SORBS2,
SOX4, SP5, SPAG5, SPINK4, SPINT1, SPIRE1, SPRR2A, SPRR2B, SPRR2D, SPRR2E, SPRR2F, SPRR2G, SPRYD3, SPSB1, SREBF2, STC2, STING1, STRIP1, SULT1C2, SYDE1, TAGLN2, TAPBP, TBC1D16, TBL3, TCAF2,
TCAF2C, TCEA3, TCOF1, TEP1, TFF3, TGFBI, THRA, THRAP3, TICRR, TM4SF4, TM7SF2, TMC5, TMEM117, TMEM184A, TMEM25, TMEM86A, TMEM97, TMSB10, TNNT2, TNS3, TOMM5, TOMM6, TOMT, TOP2A, TPI1,
TRIM2, TRPM5, TSFM, TSPAN1, TSPAN6, TTYH3, TUBB4B, TWF1, TWF2, TXNIP, UAP1L1, UBA7, UBE2C, UBE2S, UNC93B1, UTP14A, UTP14C, VAV1, VIL1, VMAC, VSTM2L, VWCE, WARS1, WIPF2, YBX3,
YPEL2, YPEL3, ZC3H3, ZFHX3, ZFP36, ZFP36L2, ZKSCAN3, ZKSCAN4, ZSWIM8
